Organism: Xenopus tropicalis
Source: Xenbase phenotype annotations

Genes whose perturbation gives this phenotype (1):
- hpse2 (heparanase 2 (inactive)): morpholino injection PMID:24691552

Phenotype: obsolete abnormal bending of dorsal tail
Identifier: XPO:0103703
